GOBP_CELLULAR_EXTRAVASATION
Homo sapiens, MSigDB 2026.2.Hs, GO biological process

cellular extravasation

Exact source: GO:0045123

Members (66):
- ADAM8 (ADAM metallopeptidase domain 8)
- ADD2 (adducin 2)
- AGER (advanced glycosylation end-product specific receptor)
- AZU1 (azurocidin 1)
- BCR (BCR activator of RhoGEF and GTPase)
- BST1 (bone marrow stromal cell antigen 1)
- CCL2 (C-C motif chemokine ligand 2)
- CCL21 (C-C motif chemokine ligand 21)
- CCL25 (C-C motif chemokine ligand 25)
- CCL28 (C-C motif chemokine ligand 28)
- CCR2 (C-C motif chemokine receptor 2)
- CD177 (CD177 molecule)
- CD47 (CD47 molecule)
- CD99 (CD99 molecule (Xg blood group))
- CHST2 (carbohydrate sulfotransferase 2)
- CHST4 (carbohydrate sulfotransferase 4)
- CX3CL1 (C-X3-C motif chemokine ligand 1)
- CX3CR1 (C-X3-C motif chemokine receptor 1)
- CXCL12 (C-X-C motif chemokine ligand 12)
- ELANE (elastase, neutrophil expressed)
- F11R (F11 receptor)
- FADD (Fas associated via death domain)
- FER (FER tyrosine kinase)
- FUT4 (fucosyltransferase 4)
- FUT7 (fucosyltransferase 7)
- FUT9 (fucosyltransferase 9)
- GCNT1 (glucosaminyl (N-acetyl) transferase 1)
- GOLPH3 (golgi phosphoprotein 3)
- ICAM1 (intercellular adhesion molecule 1)
- IL27RA (interleukin 27 receptor subunit alpha)
- ITGA4 (integrin subunit alpha 4)
- ITGAL (integrin subunit alpha L)
- ITGB1 (integrin subunit beta 1)
- ITGB2 (integrin subunit beta 2)
- ITGB7 (integrin subunit beta 7)
- JAM2 (junctional adhesion molecule 2)
- JAM3 (junctional adhesion molecule 3)
- JAML (junction adhesion molecule like)
- LEP (leptin)
- LYVE1 (lymphatic vessel endothelial hyaluronan receptor 1)
- MADCAM1 (mucosal vascular addressin cell adhesion molecule 1)
- MDK (midkine)
- MIR146A (microRNA 146a)
- PDGFD (platelet derived growth factor D)
- PECAM1 (platelet and endothelial cell adhesion molecule 1)
- PIK3CD (phosphatidylinositol-4,5-bisphosphate 3-kinase catalytic subunit delta)
- PIK3CG (phosphatidylinositol-4,5-bisphosphate 3-kinase catalytic subunit gamma)
- PLCB1 (phospholipase C beta 1)
- PLVAP (plasmalemma vesicle associated protein)
- PODXL2 (podocalyxin like 2)
- PRTN3 (proteinase 3)
- PTGER4 (prostaglandin E receptor 4)
- RIPK3 (receptor interacting serine/threonine kinase 3)
- RIPOR2 (RHO family interacting cell polarization regulator 2)
- ROCK1 (Rho associated coiled-coil containing protein kinase 1)
- SELE (selectin E)
- SELL (selectin L)
- SELP (selectin P)
- SELPLG (selectin P ligand)
- SIRPA (signal regulatory protein alpha)
- SPN (sialophorin)
- ST3GAL4 (ST3 beta-galactoside alpha-2,3-sialyltransferase 4)
- THY1 (Thy-1 cell surface antigen)
- TNF (tumor necrosis factor)
- VCAM1 (vascular cell adhesion molecule 1)
- XG (Xg glycoprotein (Xg blood group))
